Organism: Homo sapiens
Source: LncTarD

Negatively regulated targets (1):
- TP53 (tumor protein p53): Colorectal cancer, cell proliferation(+);cell invasion(+); PMID 31957825

Regulator (lncRNA or gene): CACNA1G-AS1 (CACNA1G antisense RNA 1)
